CEP295NL (Homo sapiens): relations recorded in curated interaction databases

CEP295NL interacts with H2BC9 (IntAct/BioGRID) [PMID 30021884]; H3-4 (IntAct/BioGRID) [PMID 30021884]; LINC00839 (BioGRID) [PMID 30631154]; TRIM25 (BioGRID) [PMID 29117863].